spondyloarthropathy
Homo sapiens, Harmonizome dataset DISEASES Text-mining Gene-Disease Association Evidence Scores

Heterogeneous group of arthritic diseases sharing clinical and radiologic features. They are associated with the HLA-B27 ANTIGEN and some with a triggering infection. Most involve the axial joints in the SPINE, particularly the SACROILIAC JOINT, but can also involve asymmetric peripheral joints. Subsets include ANKYLOSING SPONDYLITIS; REACTIVE ARTHRITIS; PSORIATIC ARTHRITIS; and others. (Experimental Factor Ontology, EFO_0000706)

Set type: disease
Association: gene-disease associations from automated text-mining of biomedical literature
Measurement: association by text-mining

Genes (78):
- MRAP (melanocortin 2 receptor accessory protein)
- PHB2 (prohibitin 2)
- TNFRSF1B (TNF receptor superfamily member 1B)
- CRP (C-reactive protein)
- CREG1 (cellular repressor of E1A stimulated genes 1)
- B2M (beta-2-microglobulin)
- HLA-C (major histocompatibility complex, class I, C)
- ACAN (aggrecan)
- ARG2 (arginase 2)
- TNF (tumor necrosis factor)
- ERAP1 (endoplasmic reticulum aminopeptidase 1)
- CYP26C1 (cytochrome P450 family 26 subfamily C member 1)
- HLA-A (major histocompatibility complex, class I, A)
- CD79A (CD79a molecule)
- DYNLT1 (dynein light chain Tctex-type 1)
- CD163 (CD163 molecule)
- HLA-B (major histocompatibility complex, class I, B)
- CD4 (CD4 molecule)
- CD80 (CD80 molecule)
- HGD (homogentisate 1,2-dioxygenase)
- MEFV (MEFV innate immunity regulator, pyrin)
- HLA-E (major histocompatibility complex, class I, E)
- USP8 (ubiquitin specific peptidase 8)
- OR2Y1 (olfactory receptor family 2 subfamily Y member 1)
- MSLNL (mesothelin like)
- EDIL3 (EGF like and discoidin domains 3)
- KREMEN1 (kringle containing transmembrane protein 1)
- COL6A1 (collagen type VI alpha 1 chain)
- LILRB2 (leukocyte immunoglobulin like receptor B2)
- ANO6 (anoctamin 6)
- CHI3L1 (chitinase 3 like 1)
- EMC3 (ER membrane protein complex subunit 3)
- HIP1R (huntingtin interacting protein 1 related)
- ERAP2 (endoplasmic reticulum aminopeptidase 2)
- NDUFA5 (NADH:ubiquinone oxidoreductase subunit A5)
- VCAN (versican)
- PTDSS1 (phosphatidylserine synthase 1)
- SMUG1 (single-strand-selective monofunctional uracil-DNA glycosylase 1)
- MMP3 (matrix metallopeptidase 3)
- PTH (parathyroid hormone)
- CEACAM8 (CEA cell adhesion molecule 8)
- NLRP2 (NLR family pyrin domain containing 2)
- COL2A1 (collagen type II alpha 1 chain)
- AGK (acylglycerol kinase)
- CD68 (CD68 molecule)
- IL10 (interleukin 10)
- SCNN1D (sodium channel epithelial 1 subunit delta)
- ANTXR2 (ANTXR cell adhesion molecule 2)
- MNDA (myeloid cell nuclear differentiation antigen)
- HAPLN1 (hyaluronan and proteoglycan link protein 1)
- RAN (RAN, member RAS oncogene family)
- SUN3 (Sad1 and UNC84 domain containing 3)
- SPART (spartin)
- TNFSF11 (TNF superfamily member 11)
- CD83 (CD83 molecule)
- ALPL (alkaline phosphatase, biomineralization associated)
- IL23R (interleukin 23 receptor)
- IFNG (interferon gamma)
- HSPA1L (heat shock protein family A (Hsp70) member 1 like)
- IGBP1 (immunoglobulin binding protein 1)
- MATN1 (matrilin 1)
- SFTPA1 (surfactant protein A1)
- SOST (sclerostin)
- CARD9 (caspase recruitment domain family member 9)
- TNFRSF4 (TNF receptor superfamily member 4)
- IL1R2 (interleukin 1 receptor type 2)
- MICA (MHC class I polypeptide-related sequence A)
- SCG5 (secretogranin V)
- YME1L1 (YME1 like 1 ATPase)
- MICB (MHC class I polypeptide-related sequence B)
- SUCLG2 (succinate-CoA ligase GDP-forming subunit beta)
- CXCL1 (C-X-C motif chemokine ligand 1)
- NELFCD (negative elongation factor complex member C/D)
- TP73 (tumor protein p73)
- MCRIP2 (MAPK regulated corepressor interacting protein 2)
- CCL8 (C-C motif chemokine ligand 8)
- TCHH (trichohyalin)
- ADAMTS5 (ADAM metallopeptidase with thrombospondin type 1 motif 5)
